Wwp1 (WW domain containing E3 ubiquitin protein ligase 1)
Mus musculus, RegNetwork

Targets (17):
Ywhaz, Kit, Pdgfra, Erbb3, Fgfr3, Kdr, Csf1r, Fgfr2, Ntrk1, Igf1r, Erbb4, Met, Egfr, Fgfr4, Hoxd12, Flt1, Ret
